WNT5A-AS1
Homo sapiens, Enrichr library lncHUB lncRNA Co-Expression

Set type: genes whose expression correlates most with the named gene across public RNA-seq samples
Resource: https://amp.pharm.mssm.edu/lnchub/

Genes (100):
- VSIG10L (V-set and immunoglobulin domain containing 10 like)
- HS3ST3A1 (heparan sulfate-glucosamine 3-sulfotransferase 3A1)
- SERPINB5 (serpin family B member 5)
- NSUN3 (NOP2/Sun RNA methyltransferase 3)
- ADAM23 (ADAM metallopeptidase domain 23)
- ZFP64 (ZFP64 zinc finger protein)
- NFE2L2 (NFE2 like bZIP transcription factor 2)
- CCDC190 (coiled-coil domain containing 190)
- RNF168 (ring finger protein 168)
- SOWAHC (sosondowah ankyrin repeat domain family member C)
- DSG3 (desmoglein 3)
- DIP2B (DIP2 acetate--CoA ligase B (putative))
- PKP1 (plakophilin 1)
- TRIM16L (tripartite motif containing 16 like (pseudogene))
- ACKR3 (atypical chemokine receptor 3)
- TALDO1 (transaldolase 1)
- NECTIN1 (nectin cell adhesion molecule 1)
- ZNF280C (zinc finger protein 280C)
- OR4D2 (olfactory receptor family 4 subfamily D member 2)
- ATXN3L (ataxin 3 like)
- PSMD2 (proteasome 26S subunit ubiquitin receptor, non-ATPase 2)
- EIF4G1 (eukaryotic translation initiation factor 4 gamma 1)
- ABCC1 (ATP binding cassette subfamily C member 1 (ABCC1 blood group))
- DENND2C (DENN domain containing 2C)
- ABCA13 (ATP binding cassette subfamily A member 13)
- AKR1B10 (aldo-keto reductase family 1 member B10)
- TRIM29 (tripartite motif containing 29)
- ATP11B (ATPase phospholipid transporting 11B (putative))
- PARD6G (par-6 family cell polarity regulator gamma)
- ADH7 (alcohol dehydrogenase 7 (class IV), mu or sigma polypeptide)
- OR52E4 (olfactory receptor family 52 subfamily E member 4)
- BMAL2 (basic helix-loop-helix ARNT like 2)
- NAMPT (nicotinamide phosphoribosyltransferase)
- RNF217 (ring finger protein 217)
- PTGR1 (prostaglandin reductase 1)
- NCOA3 (nuclear receptor coactivator 3)
- PITX1 (paired like homeodomain 1)
- AKR1C1 (aldo-keto reductase family 1 member C1)
- TRIM16 (tripartite motif containing 16)
- CYP4F3 (cytochrome P450 family 4 subfamily F member 3)
- PGD (phosphogluconate dehydrogenase)
- SOST (sclerostin)
- BICD2 (BICD cargo adaptor 2)
- TTC22 (tetratricopeptide repeat domain 22)
- SRXN1 (sulfiredoxin 1)
- OR52E8 (olfactory receptor family 52 subfamily E member 8)
- USH1G (USH1 protein network component sans)
- TENM2 (teneurin transmembrane protein 2)
- ADAM17 (ADAM metallopeptidase domain 17)
- ADAMTS14 (ADAM metallopeptidase with thrombospondin type 1 motif 14)
- AKR1C3 (aldo-keto reductase family 1 member C3)
- ZNF750 (zinc finger protein 750)
- PCYT1A (phosphate cytidylyltransferase 1A, choline)
- MAPK6 (mitogen-activated protein kinase 6)
- MICALL1 (MICAL like 1)
- GLI2 (GLI family zinc finger 2)
- ME1 (malic enzyme 1)
- SACK1B (scaffolding CK1 anchoring protein B)
- DSC3 (desmocollin 3)
- RNF225 (ring finger protein 225)
- ENTPD7 (ectonucleoside triphosphate diphosphohydrolase 7)
- FRRS1 (ferric chelate reductase 1)
- GPC1 (glypican 1)
- NOTCH3 (notch receptor 3)
- H2AC15 (H2A clustered histone 15)
- RAET1L (retinoic acid early transcript 1L)
- B3GALNT2 (beta-1,3-N-acetylgalactosaminyltransferase 2)
- GBP6 (guanylate binding protein family member 6)
- ARHGEF5 (Rho guanine nucleotide exchange factor 5)
- PANX2 (pannexin 2)
- COL7A1 (collagen type VII alpha 1 chain)
- FAT2 (FAT atypical cadherin 2)
- ACAP2 (ArfGAP with coiled-coil, ankyrin repeat and PH domains 2)
- GCLM (glutamate-cysteine ligase modifier subunit)
- LRP12 (LDL receptor related protein 12)
- TP63 (tumor protein p63)
- SELENOI (selenoprotein I)
- ABTB3 (ankyrin repeat and BTB domain containing 3)
- OR52E5 (olfactory receptor family 52 subfamily E member 5)
- FHIP1A (FHF complex subunit HOOK interacting protein 1A)
- TMTC3 (transmembrane O-mannosyltransferase targeting cadherins 3)
- WNT7B (Wnt family member 7B)
- GCLC (glutamate-cysteine ligase catalytic subunit)
- DLG1 (discs large MAGUK scaffold protein 1)
- G6PD (glucose-6-phosphate dehydrogenase)
- PARD3 (par-3 family cell polarity regulator)
- CLCA2 (chloride channel accessory 2)
- SLC7A11 (solute carrier family 7 member 11)
- PERP (p53 apoptosis effector related to PMP22)
- ABCC5 (ATP binding cassette subfamily C member 5)
- ZNF746 (zinc finger protein 746)
- ALDH3A1 (aldehyde dehydrogenase 3 family member A1)
- CES1 (carboxylesterase 1)
- WNT5A (Wnt family member 5A)
- TET3 (tet methylcytosine dioxygenase 3)
- SDC1 (syndecan 1)
- TMEM154 (transmembrane protein 154)
- PGLYRP3 (peptidoglycan recognition protein 3)
- RAB10 (RAB10, member RAS oncogene family)
- CYP4F11 (cytochrome P450 family 4 subfamily F member 11)
